Organism: Mus musculus
Source: miEAA, GO Annotations indirect mature

microRNAs (26):
- mmu-miR-1187
- mmu-miR-1198-5p
- mmu-miR-184-3p
- mmu-miR-1943-5p
- mmu-miR-1b-5p
- mmu-miR-297b-3p
- mmu-miR-466a-3p
- mmu-miR-466a-5p
- mmu-miR-466b-3p
- mmu-miR-466c-3p
- mmu-miR-466d-3p
- mmu-miR-466d-5p
- mmu-miR-466e-3p
- mmu-miR-466e-5p
- mmu-miR-466i-5p
- mmu-miR-466k
- mmu-miR-466l-5p
- mmu-miR-466m-3p
- mmu-miR-466n-5p
- mmu-miR-466o-3p
- mmu-miR-466p-3p
- mmu-miR-466p-5p
- mmu-miR-467g
- mmu-miR-511-3p
- mmu-miR-5125
- mmu-miR-883a-5p

microRNA set: neural plate formation (GO:0021990)
